regulation of postsynaptic dense core vesicle exocytosis (GO:0150044)
Mus musculus, miEAA, GO Annotations indirect mature

microRNAs (3):
- mmu-miR-758-3p
- mmu-miR-223-3p
- mmu-miR-34b-5p
